Organism: Homo sapiens
Source: DisGeNET, all sources
Class: Neoplastic Process

Score below 0.1, mostly text-mined (86):
- KIT (KIT proto-oncogene, receptor tyrosine kinase)
- VEGFA (vascular endothelial growth factor A)
- CD274 (CD274 molecule)
- FOXL2 (forkhead box L2)
- CTNNB1 (catenin beta 1)
- FAP (fibroblast activation protein alpha)
- CAV1 (caveolin 1)
- CCN2 (cellular communication network factor 2)
- GLI1 (GLI family zinc finger 1)
- HTC2 (hypertrichosis 2 (generalized, congenital))
- PTGS2 (prostaglandin-endoperoxide synthase 2)
- TP53 (tumor protein p53)
- POSTN (periostin)
- DICER1 (dicer 1, ribonuclease III)
- SETD2 (SET domain containing 2, histone lysine methyltransferase)
- ACTB (actin beta)
- ACVR1 (activin A receptor type 1)
- AR (androgen receptor)
- ATF3 (activating transcription factor 3)
- BCL2 (BCL2 apoptosis regulator)
- BRAF (B-Raf proto-oncogene, serine/threonine kinase)
- BTF3P11 (basic transcription factor 3 pseudogene 11)
- MS4A1 (membrane spanning 4-domains A1)
- CD34 (CD34 molecule)
- CD47 (CD47 molecule)
- CDA (cytidine deaminase)
- CGA (glycoprotein hormones, alpha polypeptide)
- CGB3 (chorionic gonadotropin subunit beta 3)
- COL11A1 (collagen type XI alpha 1 chain)
- CSF1 (colony stimulating factor 1)
- VCAN (versican)
- DPP4 (dipeptidyl peptidase 4)
- EGFR (epidermal growth factor receptor)
- ENPEP (glutamyl aminopeptidase)
- ETV6 (ETS variant transcription factor 6)
- FAT1 (FAT atypical cadherin 1)
- FN1 (fibronectin 1)
- HGF (hepatocyte growth factor)
- HIF1A (hypoxia inducible factor 1 subunit alpha)
- HOXB9 (homeobox B9)
- ICAM3 (intercellular adhesion molecule 3)
- CXCR2 (C-X-C motif chemokine receptor 2)
- IL15 (interleukin 15)
- TNFRSF9 (TNF receptor superfamily member 9)
- EPCAM (epithelial cell adhesion molecule)
- SMAD1 (SMAD family member 1)
- SMAD4 (SMAD family member 4)
- MMP9 (matrix metallopeptidase 9)
- MUC4 (mucin 4, cell surface associated)
- NTRK3 (neurotrophic receptor tyrosine kinase 3)
- TNFRSF11B (TNF receptor superfamily member 11b)
- PDGFRA (platelet derived growth factor receptor alpha)
- CCL2 (C-C motif chemokine ligand 2)
- SRSF2 (serine and arginine rich splicing factor 2)
- SOX9 (SRY-box transcription factor 9)
- SPARC (secreted protein acidic and cysteine rich)
- STAT6 (signal transducer and activator of transcription 6)
- ZEB1 (zinc finger E-box binding homeobox 1)
- TGFB1 (transforming growth factor beta 1)
- TIMP1 (TIMP metallopeptidase inhibitor 1)
- TWIST1 (twist family bHLH transcription factor 1)
- VDR (vitamin D receptor)
- VWF (von Willebrand factor)
- TNFSF9 (TNF superfamily member 9)
- PROM1 (prominin 1)
- PDCD5 (programmed cell death 5)
- CD163 (CD163 molecule)
- GDF15 (growth differentiation factor 15)
- APOBEC3B (apolipoprotein B mRNA editing enzyme catalytic subunit 3B)
- MED12 (mediator complex subunit 12)
- TRIM28 (tripartite motif containing 28)
- NDRG1 (N-myc downstream regulated 1)
- STIP1 (stress induced phosphoprotein 1)
- VASH1 (vasohibin 1)
- SMUG1 (single-strand-selective monofunctional uracil-DNA glycosylase 1)
- CLIC4 (CLIC family member 4)
- PSMC3IP (PSMC3 interacting protein)
- KRT20 (keratin 20)
- ZNF407 (zinc finger protein 407)
- PNPLA2 (patatin like domain 2, triacylglycerol lipase)
- CD248 (CD248 molecule)
- CDC73 (cell division cycle 73)
- PDCD1LG2 (programmed cell death 1 ligand 2)
- CGB5 (chorionic gonadotropin subunit beta 5)
- CGB8 (chorionic gonadotropin subunit beta 8)
- MIR141 (microRNA 141)

Disease: Stromal Neoplasm
UMLS: C0879615
